Pigment Biosynthetic Process (GO:0046148)
Homo sapiens, Enrichr library GO Biological Process 2026

Set type: genes annotated to a Gene Ontology biological process
Resource: http://www.geneontology.org/

Genes (31):
ABCB10 ABCB7 ALAD ALAS1 ALAS2 ALB ASIP ATP5IF1 CITED1 COX10 COX15 CPOX FECH FLVCR1 FXN GPR143 HMBS MC1R NFE2L1 OCA2 PGRMC1 PPOX SLC25A38 TMEM14B TMEM14C
TRPC1 TSPO TYR TYRP1 UROD UROS
